Organism: Mus musculus
Source: Gene Ontology annotations
Aspect: biological process
Evidence codes: IEA electronic annotation

Genes annotated directly (1):
- Sarm1 (sterile alpha and HEAT/Armadillo motif containing 1): involved in, IEA

GO term: negative regulation of MyD88-independent toll-like receptor signaling pathway
Any process that stops, prevents, or reduces the frequency, rate, or extent of MyD88-independent toll-like receptor signaling pathway.
Identifier: GO:0034128
Synonyms: negative regulation of MyD88-independent TLR signaling pathway; negative regulation of MyD88-independent toll-like receptor signalling pathway
Parent terms: is a negative regulation of toll-like receptor signaling pathway; is a regulation of MyD88-independent toll-like receptor signaling pathway
Regulates: negatively regulates MyD88-independent toll-like receptor signaling pathway
